Organism: Homo sapiens
Source: DisGeNET, all sources
Class: Disease or Syndrome

Score 0.3 or more (1):
- SGCA (sarcoglycan alpha)

Score below 0.1, mostly text-mined (19):
SGCG CAPN3 SGCB DAG1 DMD DYSF FKRP SGCD BGN EMD FKTN LAMA2 LMNA MMP2 MMP9 MMP14 P2RX7 TCAP ANO5

Disease: Sarcoglycanopathies
UMLS: C2936331
